Organism: Gallus gallus
Source: Gene Ontology annotations
Aspect: biological process
Evidence codes: IEA electronic annotation

Genes annotated directly: involved in, IEA (4):
TRAF2, TRAF6, PCASP1, B2M

Further genes annotated to more specific terms (8):
IL18R1, IL1RL2, CD81, ARID5A, TBX21, RSAD2, PRKCZ, DENND1B

GO term: positive regulation of T cell cytokine production
Any process that activates or increases the frequency, rate, or extent of T cell cytokine production.
Identifier: GO:0002726
Synonyms: positive regulation of T lymphocyte cytokine production; positive regulation of T-cell cytokine production; positive regulation of T-lymphocyte cytokine production; up regulation of T cell cytokine production; up-regulation of T cell cytokine production; upregulation of T cell cytokine production
Parent terms: is a positive regulation of T cell mediated immunity; is a positive regulation of cytokine production involved in immune response; is a regulation of T cell cytokine production
Regulates: positively regulates T cell cytokine production
Child terms with annotated genes: positive regulation of T-helper 2 cell cytokine production (4); positive regulation of T-helper 1 cell cytokine production (4)
